Organism: Homo sapiens
Source: Harmonizome dataset GO Biological Process Annotations 2015
Set type: biological process

Genes (15):
CCND1 CCNK CDK4 CDK9 FGF10 GPER1 HMGN5 MDM2 MDM4 MIF MLXIPL PHOX2B SETMAR TFAP4 ZNF268

Gene list: negative regulation of cell cycle arrest
Any process that decreases the rate, frequency, or extent of cell cycle arrest, the process in which the cell cycle is halted during one of the normal phases. (Gene Ontology, GO_0071157)
Link: http://amigo.geneontology.org/amigo/term/GO:0071157
